Organism: Gallus gallus
Source: miEAA, miRBase Pubmed precursor

microRNAs (50):
gga-mir-140, gga-mir-30c-1, gga-let-7a-1, gga-mir-101-2, gga-mir-18b, gga-mir-181b-1, gga-mir-454, gga-mir-17, gga-mir-7-2, gga-let-7i, gga-mir-142, gga-mir-23b, gga-mir-16-2, gga-mir-101-1, gga-mir-21, gga-mir-15a, gga-mir-106, gga-mir-7-3, gga-mir-30c-2, gga-mir-181a-1, gga-mir-181b-2, gga-mir-301a, gga-mir-30a, gga-mir-27b, gga-mir-30d,
gga-mir-19b, gga-mir-130a, gga-let-7a-3, gga-mir-29b-2, gga-mir-18a, gga-mir-29b-1, gga-mir-30b, gga-mir-456, gga-mir-7-1, gga-mir-26a, gga-mir-24, gga-mir-15b, gga-mir-221, gga-mir-19a, gga-mir-222a, gga-mir-20a, gga-mir-20b, gga-mir-146b, gga-mir-22, gga-mir-92-1, gga-mir-16-1, gga-mir-34a, gga-mir-33-1, gga-mir-181a-2, gga-let-7a-2

microRNA set: 18256158
